Organism: Homo sapiens
Source: DisGeNET, all sources
Class: Sign or Symptom

Score 0.3 or more (1):
- POMC (proopiomelanocortin)

Score 0.1 to 0.3 (31):
- COX8A (cytochrome c oxidase subunit 8A)
- COX6B1 (cytochrome c oxidase subunit 6B1)
- COX10 (cytochrome c oxidase assembly factor heme A:farnesyltransferase COX10)
- DES (desmin)
- FLNC (filamin C)
- MT-TN (mitochondrially encoded tRNA asparagine)
- MT-TS1 (mitochondrially encoded tRNA serine 1 (UCN))
- MYH7 (myosin heavy chain 7)
- MYL1 (myosin light chain 1)
- NEB (nebulin)
- OPA1 (OPA1 mitochondrial dynamin like GTPase)
- SCO1 (synthesis of cytochrome C oxidase 1)
- TK2 (thymidine kinase 2)
- TTN (titin)
- DNM1L (dynamin 1L)
- FASTKD2 (FASTK mitochondrial RNA regulator 2)
- SYNE1 (spectrin repeat containing nuclear envelope protein 1)
- RRM2B (ribonucleotide reductase regulatory TP53 inducible subunit M2B)
- TACO1 (translational activator of cytochrome c oxidase I)
- MSTO1 (misato mitochondrial distribution and morphology regulator 1)
- SELENON (selenoprotein N)
- IRF2BPL (interferon regulatory factor 2 binding protein like)
- COA8 (cytochrome c oxidase assembly factor 8)
- COX14 (cytochrome c oxidase assembly factor COX14)
- MGME1 (mitochondrial genome maintenance exonuclease 1)
- COX20 (cytochrome c oxidase assembly factor COX20)
- ADSS1 (adenylosuccinate synthase 1)
- RNASEH1 (ribonuclease H1)
- SLC25A42 (solute carrier family 25 member 42)
- CHCHD10 (coiled-coil-helix-coiled-coil-helix domain containing 10)
- PET100 (PET100 cytochrome c oxidase chaperone)

Score below 0.1, mostly text-mined (12):
HOXB1, DAP, HOXA1, MTM1, MYH2, RYR1, SBF1, DYSF, FASTK, SLC52A2, STAC3, MYMK

Disease: Facial Paresis
UMLS: C0427055
